cardiogenic plate morphogenesis
Macaca mulatta, Gene Ontology annotations

The process in which the anatomical structures of the cardiogenic plate are generated and organized. The cardiogenic plate is the first recognizable structure derived from the heart field.

Identifier: GO:0003142
Synonyms: cardiac crescent morphogenesis
Parent terms: is a anatomical structure morphogenesis; part of heart morphogenesis
Aspect: biological process
Evidence codes: IEA electronic annotation

Genes annotated directly (1):
- SOX17 (SRY-box transcription factor 17): involved in, IEA
